Organism: Homo sapiens
Source: miEAA, miRPathDB GO Biological process mature

microRNAs (1):
hsa-miR-205-5p

microRNA set: magnesium ion transport
